Organism: Xenopus tropicalis
Source: Alliance of Genome Resources disease annotations
Evidence codes: IEA electronic annotation

Associated genes (1):
- uba5 (ubiquitin like modifier activating enzyme 5): implicated via orthology, IEA based on UBA5 (Hsa), Uba5 (Dme)

Disease: developmental and epileptic encephalopathy 44
A developmental and epileptic encephalopathy characterized by onset in the first year of life of refractory infantile spasms or myoclonus with developmental stagnation and severe neurologic impairment after seizure onset that has material basis in homozygous or compound heterozygous mutation in the UBA5 gene on chromosome 3q22.
Identifier: DOID:0080424
Synonyms: DEE44; early infantile epileptic encephalopathy 44; EIEE44
Parent terms: is a early infantile epileptic encephalopathy; is a autosomal recessive disease; is a developmental and epileptic encephalopathy
